Organism: Mus musculus
Source: Gene Ontology annotations
Aspect: cellular component
Evidence codes: IEA electronic annotation; ISO sequence orthology

Genes annotated directly (2):
- Mep1a: part of, ISO; IEA
- Mep1b: part of, IEA

GO term: meprin A complex
A protein complex that is located in the cell membrane, and is involved in the metabolism of peptides, including neuropeptides. The complex has metalloendopeptidase activity that catalyzes the hydrolysis of protein and peptide substrates, preferentially on carboxyl side of hydrophobic residues.
Identifier: GO:0017090
Synonyms: PABA peptide hydrolase complex
Parent terms: is a membrane protein complex
